# positive regulation of protein localization to nucleus

Organism: Homo sapiens
Source: Gene Ontology annotations
Aspect: biological process
Evidence codes: IDA direct assay; IEA electronic annotation; IGI genetic interaction; IMP mutant phenotype; ISS sequence or structural similarity; TAS traceable author statement

Any process that activates or increases the frequency, rate or extent of protein localization to nucleus.

Genes annotated directly (32):
- CDK5RAP3 (CDK5 regulatory subunit associated protein 3): involved in, IDA PMID:16173922
- TCF7L2 (transcription factor 7 like 2): involved in, IMP (has input FOXO1) PMID:19386626
- SESN2 (sestrin 2): involved in, IMP PMID:23274085
- EP300 (EP300 lysine acetyltransferase): involved in, IEA
- CARD10 (caspase recruitment domain family member 10): involved in, IMP (part of cellular response to lipopolysaccharide; occurs in endothelial cell of umbilical vein; has input RELA) PMID:24863965
- JAK1 (Janus kinase 1): involved in, IDA PMID:26479788
- PARP9 (poly(ADP-ribose) polymerase family member 9): involved in, IGI with DTX3L (happens during cellular response to interferon-beta; has input STAT1; happens during cellular response to type II interferon; has input STAT1) PMID:26479788
- DTX3L (deltex E3 ubiquitin ligase 3L): involved in, IGI with PARP9 (happens during cellular response to interferon-beta; has input STAT1; happens during cellular response to type II interferon; has input STAT1) PMID:26479788
- CDK1 (cyclin dependent kinase 1): involved in, IMP (has input RPS3) PMID:21871177
- ORMDL3 (ORMDL sphingolipid biosynthesis regulator 3): acts upstream of or within, IDA PMID:28747345
- TFRC (transferrin receptor): involved in, IMP (occurs in epithelial cell) PMID:23016877
- BMP4 (bone morphogenetic protein 4): acts upstream of positive effect, ISS
- PARP1 (poly(ADP-ribose) polymerase 1): involved in, IEA
- CDKN2A (cyclin dependent kinase inhibitor 2A): involved in, IDA PMID:16173922
- F2 (coagulation factor II, thrombin): involved in, IDA (has input DGKQ) PMID:11309392
- PPP3CB (protein phosphatase 3 catalytic subunit beta): involved in, IDA (part of positive regulation of lysosome organization) PMID:25720963; IDA (part of positive regulation of lysosome organization) PMID:32753672
- TESK1 (testis associated actin remodelling kinase 1): involved in, IMP PMID:25849865
- FERMT2 (FERM domain containing kindlin 2): involved in, IDA (has input SMAD3; occurs in kidney epithelial cell) PMID:23723426
- TGFB2 (transforming growth factor beta 2): involved in, IEA
- PYHIN1 (pyrin and HIN domain family member 1): involved in, IDA PMID:16479015
- KAT7 (lysine acetyltransferase 7): involved in, IDA (happens during interphase; has input JADE1; has input JADE1; happens during interphase) PMID:24739512
- TYK2 (tyrosine kinase 2): involved in, IDA PMID:26479788; IDA PMID:8605876
- CREBBP (CREB binding lysine acetyltransferase): involved in, IDA (part of cellular response to nutrient levels) PMID:35675826; IEA
- LIMK2 (LIM domain kinase 2): involved in, IMP PMID:25849865
- TGFB1 (transforming growth factor beta 1): involved in, IDA (occurs in aortic valve; has input SOX9; occurs in cardiac valve cell) PMID:26634652
- INS (insulin): involved in, IDA (part of insulin receptor signaling pathway) PMID:20455999
- PLK1 (polo like kinase 1): involved in, TAS
- AKT1 (AKT serine/threonine kinase 1): involved in, IMP (has input UniProtKB:P62909; part of peptidyl-threonine phosphorylation; happens during cellular response to nerve growth factor stimulus) PMID:20605787
- EIF2AK3 (eukaryotic translation initiation factor 2 alpha kinase 3): involved in, ISS (has input NFE2L2; part of response to endoplasmic reticulum stress)
- PARK7 (Parkinsonism associated deglycase): involved in, IDA (has input RELA) PMID:21097510; IMP (has input NFE2L2; causally upstream of positive regulation of transcription by RNA polymerase II; part of cellular response to hydrogen peroxide) PMID:22492997
- LAMTOR5 (late endosomal/lysosomal adaptor, MAPK and MTOR activator 5): involved in, IDA (has input RELA) PMID:21343296
- NGFR (nerve growth factor receptor): involved in, IDA (has input RELA; occurs in blood vessel endothelial cell) PMID:26268439

Genes annotated directly: involved in, ISS; IEA (4):
EDN1, WWTR1, YAP1, IPO7

Further genes annotated to more specific terms (49):
BAG3, CACNB4, CCT2, CCT3, CCT4, CCT5, CCT6A, CCT7, CCT8, CDH1, CHP2, DMAP1, ECT2, EFCAB7, FAM170A, FLNA, HCLS1, HDAC3, HSP90AA1, HYAL2, IPO5, JAK2, JUP, LARP7, LEP,
MAVS, MCRS1, MEPCE, NMD3, NPM1, PIK3R1, PIK3R2, PINX1, PRKCD, PRKD1, RAN, RBM22, SIGMAR1, SMAD3, TARDBP, TCP1, TERT, TPR, TRIM28, UBR5, XBP1, ZC3H12A, ZIC1, ZPR1

Identifier: GO:1900182
Synonyms: activation of protein localization in nucleus; positive regulation of protein localisation to nucleus; positive regulation of protein localization in cell nucleus; positive regulation of protein localization in nucleus; up regulation of protein localisation to nucleus; up regulation of protein localization in cell nucleus
Parent terms: is a regulation of protein localization to nucleus; is a positive regulation of protein localization
Regulates: positively regulates protein localization to nucleus
Child terms with annotated genes: positive regulation of protein import into nucleus (36); positive regulation of protein localization to nucleolus (7); positive regulation of protein localization to Cajal body (10)
